Organism: Homo sapiens
Source: GTRD 20.06 (part 17 of 17)
Method: at least one ChIP-seq meta-cluster of the factor in the promoter, -1000 to +100 bp from the transcription start site

Bound genes, continued:
TMEM186, TMEM187, TMEM190, TMEM191A, TMEM191B, TMEM191C, TMEM192, TMEM196, TMEM198, TMEM198B, TMEM200A, TMEM200B, TMEM200C, TMEM201, TMEM202, TMEM203, TMEM204, TMEM205, TMEM207, TMEM208, TMEM209, TMEM210, TMEM212, TMEM213, TMEM214,
TMEM215, TMEM216, TMEM217, TMEM218, TMEM219, TMEM220, TMEM220-AS1, TMEM221, TMEM222, TMEM223, TMEM225B, TMEM229A, TMEM229B, TMEM230, TMEM231, TMEM232, TMEM234, TMEM235, TMEM236, TMEM237, TMEM238, TMEM238L, TMEM239, TMEM240, TMEM242,
TMEM243, TMEM245, TMEM248, TMEM25, TMEM250, TMEM252, TMEM253, TMEM254, TMEM255A, TMEM255B, TMEM256, TMEM256P2, TMEM258, TMEM259, TMEM26, TMEM26-AS1, TMEM260, TMEM263, TMEM263-DT, TMEM265, TMEM266, TMEM267, TMEM268, TMEM269, TMEM271,
TMEM272, TMEM273, TMEM274P, TMEM275, TMEM277P, TMEM278, TMEM30A-DT, TMEM33, TMEM35B, TMEM37, TMEM38A, TMEM38B, TMEM38BP1, TMEM39A, TMEM39B, TMEM40, TMEM41A, TMEM41B, TMEM42, TMEM43, TMEM44, TMEM45A, TMEM45B, TMEM47, TMEM50A,
TMEM50B, TMEM51, TMEM51-AS1, TMEM51-AS2, TMEM52, TMEM52B, TMEM53, TMEM54, TMEM59, TMEM59L, TMEM60, TMEM61, TMEM62, TMEM63A, TMEM63B, TMEM63C, TMEM64, TMEM65, TMEM67, TMEM68, TMEM69, TMEM70, TMEM71, TMEM72, TMEM72-AS1,
TMEM74, TMEM74B, TMEM78, TMEM79, TMEM80, TMEM82, TMEM86A, TMEM86B, TMEM87A, TMEM87B, TMEM88, TMEM89, TMEM8B, TMEM9, TMEM91, TMEM92, TMEM94, TMEM95, TMEM97, TMEM97P1, TMEM98, TMEM9B, TMF1, TMIE, TMIGD1,
TMIGD2, TMIGD3, TMLHE, TMOD1, TMOD2, TMOD3, TMOD4, TMPO, TMPO-AS1, TMPOP2, TMPPE, TMPRSS11A, TMPRSS11B, TMPRSS11BNL, TMPRSS11D, TMPRSS11E, TMPRSS11F, TMPRSS11GP, TMPRSS12, TMPRSS13, TMPRSS15, TMPRSS3, TMPRSS4, TMPRSS5, TMPRSS6,
TMPRSS7, TMPRSS9, TMSB10, TMSB15A, TMSB15B, TMSB4X, TMSB4XP4, TMT1A, TMT1B, TMTC1, TMTC2, TMTC3, TMTC4, TMUB1, TMUB2, TMX1, TMX2, TMX2-CTNND1, TMX3, TMX4, TNC, TNF, TNFAIP1, TNFAIP2, TNFAIP3,
TNFAIP8, TNFRSF10A, TNFRSF10A-DT, TNFRSF10B, TNFRSF10B-AS1, TNFRSF10C, TNFRSF10D, TNFRSF11A, TNFRSF11B, TNFRSF12A, TNFRSF13B, TNFRSF14, TNFRSF17, TNFRSF18, TNFRSF19, TNFRSF1A, TNFRSF1B, TNFRSF21, TNFRSF25, TNFRSF4, TNFRSF6B, TNFRSF8, TNFRSF9, TNFSF10, TNFSF11,
TNFSF12, TNFSF12-TNFSF13, TNFSF13, TNFSF13B, TNFSF14, TNFSF15, TNFSF18, TNFSF4, TNFSF8, TNFSF9, TNIK, TNIP1, TNIP2, TNIP3, TNK1, TNK2, TNKS, TNKS2, TNKS2-DT, TNMD, TNN, TNNC1, TNNC2, TNNI1, TNNI2,
TNNI3, TNNT1, TNNT2, TNNT3, TNP1, TNP2, TNPO1, TNPO1P1, TNPO2, TNPO3, TNR, TNRC18, TNRC6A, TNRC6B, TNRC6C, TNRC6C-AS1, TNS1, TNS1-AS1, TNS2, TNS2-AS1, TNS3, TNS4, TNXB, TOB1, TOB1-AS1,
TOB2, TOE1, TOGARAM1, TOGARAM2, TOLLIP, TOLLIP-DT, TOM1, TOM1L1, TOM1L2, TOMM20, TOMM20L, TOMM20P2, TOMM20P3, TOMM22, TOMM22P2, TOMM34, TOMM40, TOMM40L, TOMM40P4, TOMM5, TOMM6, TOMM6P1, TOMM7, TOMM70, TONSL,
TOP1, TOP1MT, TOP2A, TOP2B, TOP3A, TOP3B, TOP6BL, TOPAZ1, TOPBP1, TOPORS, TOR1A, TOR1AIP1, TOR1AIP2, TOR1B, TOR2A, TOR3A, TOR4A, TOX, TOX-DT, TOX2, TOX3, TOX4, TP53, TP53AIP1, TP53BP1,
TP53BP2, TP53I11, TP53I13, TP53I3, TP53INP1, TP53INP2, TP53RK, TP53TG1, TP53TG3GP, TP53TG5, TP63, TP73, TP73-AS2, TPBG, TPBGL, TPCN1, TPCN2, TPD52, TPD52L1, TPD52L2, TPD52L3, TPGS1, TPGS2, TPH1, TPH2,
TPI1, TPI1P2, TPK1, TPM1, TPM2, TPM3, TPM3P9, TPM4, TPMT, TPMTP4, TPO, TPP1, TPP2, TPPP, TPPP3, TPR, TPRA1, TPRG1, TPRG1-AS2, TPRG1L, TPRG1LP1, TPRKB, TPRKBP2, TPRN, TPRXL,
TPSAB1, TPSB2, TPSG1, TPSP1, TPSP2, TPST1, TPST2, TPT1, TPT1P3, TPT1P5, TPTE, TPTE2, TPTE2P7, TPTEP1, TPX2, TRA2A, TRA2B, TRABD, TRABD-AS1, TRABD2B, TRAC, TRADD, TRAF1, TRAF2, TRAF3,
TRAF3IP2, TRAF3IP2-AS1, TRAF3IP3, TRAF4, TRAF5, TRAF6, TRAF7, TRAFD1, TRAIP, TRAJ1, TRAJ10, TRAJ11, TRAJ13, TRAJ14, TRAJ17, TRAJ18, TRAJ19, TRAJ2, TRAJ20, TRAJ21, TRAJ22, TRAJ23, TRAJ24, TRAJ27, TRAJ29,
TRAJ30, TRAJ31, TRAJ32, TRAJ33, TRAJ34, TRAJ35, TRAJ37, TRAJ38, TRAJ39, TRAJ4, TRAJ42, TRAJ43, TRAJ44, TRAJ45, TRAJ46, TRAJ47, TRAJ50, TRAJ51, TRAJ52, TRAJ56, TRAJ58, TRAJ59, TRAJ6, TRAJ60, TRAJ61,
TRAJ7, TRAJ8, TRAJ9, TRAK1, TRAK2, TRAM1, TRAM1L1, TRAM2, TRAM2-AS1, TRANK1, TRAP1, TRAPPC1, TRAPPC10, TRAPPC11, TRAPPC12, TRAPPC13, TRAPPC14, TRAPPC2, TRAPPC2B, TRAPPC2L, TRAPPC3, TRAPPC3L, TRAPPC4, TRAPPC5, TRAPPC6A,
TRAPPC6B, TRAPPC8, TRAPPC9, TRARG1, TRAT1, TRAV1-1, TRAV1-2, TRAV10, TRAV12-1, TRAV12-2, TRAV13-1, TRAV13-2, TRAV14DV4, TRAV16, TRAV17, TRAV18, TRAV2, TRAV20, TRAV21, TRAV22, TRAV23DV6, TRAV24, TRAV25, TRAV27, TRAV29DV5,
TRAV3, TRAV30, TRAV32, TRAV33, TRAV34, TRAV35, TRAV36DV7, TRAV38-2DV8, TRAV4, TRAV40, TRAV41, TRAV5, TRAV6, TRAV7, TRAV8-2, TRAV8-3, TRAV8-4, TRAV8-6, TRAV9-2, TRBC2, TRBD1, TRBJ1-1, TRBJ1-2, TRBJ1-3, TRBJ1-4,
TRBJ1-5, TRBJ2-1, TRBJ2-2, TRBJ2-2P, TRBJ2-3, TRBJ2-4, TRBJ2-5, TRBJ2-6, TRBJ2-7, TRBV10-1, TRBV11-1, TRBV11-2, TRBV12-3, TRBV12-5, TRBV13, TRBV14, TRBV15, TRBV20-1, TRBV20OR9-2, TRBV21-1, TRBV21OR9-2, TRBV23OR9-2, TRBV24OR9-2, TRBV25-1, TRBV29-1,
TRBV29OR9-2, TRBV30, TRBV4-1, TRBV4-2, TRBV5-1, TRBV5-3, TRBV5-7, TRBV6-1, TRBV6-3, TRBV6-4, TRBV6-6, TRBV6-7, TRBV6-8, TRBV7-1, TRBV7-2, TRBV7-3, TRBV7-4, TRBV7-5, TRBV7-6, TRBV7-9, TRBV8-1, TRBV9, TRBVB, TRCG1P, TRCR1,
TRD-AS1, TRDD1, TRDD2, TRDD3, TRDJ1, TRDJ2, TRDMT1, TRDN, TRDN-AS1, TRDV1, TRDV2, TRDV3, TREH, TREM1, TREM2, TREML1, TREML2, TREML4, TRERF1, TREX1, TREX2, TRG-AS1, TRGC1, TRGC2, TRGJ1,
TRGJ2, TRGJP, TRGJP1, TRGV1, TRGV10, TRGV11, TRGV2, TRGV3, TRGV4, TRGV5, TRGV5P, TRGV7, TRGV9, TRGVB, TRH, TRHDE, TRHR, TRIAP1, TRIB1, TRIB2, TRIB3, TRIDDENT, TRIL, TRIM11, TRIM11-AS1,
TRIM13, TRIM14, TRIM15, TRIM16, TRIM16L, TRIM17, TRIM2, TRIM21, TRIM22, TRIM23, TRIM24, TRIM25, TRIM26, TRIM26BP, TRIM27, TRIM28, TRIM29, TRIM3, TRIM31, TRIM31-AS1, TRIM32, TRIM33, TRIM34, TRIM35, TRIM36,
TRIM37, TRIM38, TRIM39, TRIM4, TRIM40, TRIM41, TRIM42, TRIM43B, TRIM43CP, TRIM44, TRIM45, TRIM46, TRIM47, TRIM49D2, TRIM5, TRIM50, TRIM51, TRIM51CP, TRIM51FP, TRIM52, TRIM53CP, TRIM55, TRIM56, TRIM58, TRIM59,
TRIM59-IFT80, TRIM6, TRIM6-TRIM34, TRIM60, TRIM60P1Y, TRIM60P2Y, TRIM60P3Y, TRIM61, TRIM62, TRIM63, TRIM64C, TRIM65, TRIM66, TRIM67, TRIM67-AS1, TRIM68, TRIM69, TRIM7, TRIM71, TRIM74, TRIM75, TRIM77, TRIM77BP, TRIM8, TRIM80P,
TRIM9, TRIML1, TRIML2, TRIO, TRIOBP, TRIP10, TRIP11, TRIP12, TRIP13, TRIP4, TRIP6, TRIQK, TRIR, TRIT1, TRMO, TRMT1, TRMT10A, TRMT10B, TRMT10C, TRMT11, TRMT112, TRMT112P5, TRMT112P8, TRMT13, TRMT1L,
TRMT1P1, TRMT2A, TRMT2B, TRMT44, TRMT5, TRMT6, TRMT61A, TRMT61B, TRMT9B, TRMU, TRNAU1AP, TRNP1, TRNT1, TRO, TROAP, TRPA1, TRPC1, TRPC2, TRPC3, TRPC4, TRPC4AP, TRPC5, TRPC6, TRPC6P1, TRPC6P10,
TRPC6P3, TRPC6P5, TRPC6P7, TRPC6P8, TRPC6P9, TRPC7, TRPC7-AS1, TRPC7-AS2, TRPM1, TRPM2, TRPM3, TRPM4, TRPM5, TRPM6, TRPM7, TRPM8, TRPS1, TRPT1, TRPV1, TRPV2, TRPV3, TRPV4, TRPV5, TRPV6, TRRAP,
TRUB1, TRUB2, TSACC, TSC1, TSC2, TSC22D1, TSC22D1-AS1, TSC22D2, TSC22D3, TSC22D4, TSEN15, TSEN2, TSEN34, TSEN54, TSFM, TSG101, TSGA10, TSGA10IP, TSGA13, TSHB, TSHR, TSHZ1, TSHZ2, TSHZ3, TSIX,
TSKS, TSKU, TSKU-AS1, TSLIG1, TSLIG2, TSLIG3B, TSLIG3C, TSLP, TSN, TSNARE1, TSNAX, TSNAX-DISC1, TSNAX-DT, TSNAXIP1, TSPAN1, TSPAN10, TSPAN11, TSPAN12, TSPAN13, TSPAN14, TSPAN15, TSPAN16, TSPAN17, TSPAN18, TSPAN18-AS1,
TSPAN19, TSPAN2, TSPAN3, TSPAN31, TSPAN32, TSPAN33, TSPAN4, TSPAN5, TSPAN6, TSPAN7, TSPAN8, TSPAN9, TSPAN9-IT1, TSPEAR, TSPEAR-AS1, TSPO, TSPOAP1, TSPOAP1-AS1, TSPY14P, TSPY26P, TSPYL1, TSPYL2, TSPYL4, TSPYL5, TSPYL6,
TSR1, TSR2, TSR3, TSSC2, TSSC4, TSSK1B, TSSK2, TSSK3, TSSK4, TSSK6, TST, TSTD1, TSTD2, TSTD3, TSTD3P, TTBK1, TTBK2, TTC1, TTC12, TTC12-DT, TTC13, TTC14, TTC14-DT, TTC16, TTC17,
TTC19, TTC21A, TTC21B, TTC22, TTC23, TTC23-AS1, TTC23L, TTC23L-AS1, TTC24, TTC27, TTC28, TTC28-AS1, TTC29, TTC3, TTC31, TTC32, TTC34, TTC36, TTC36-AS1, TTC38, TTC39A, TTC39A-AS1, TTC39B, TTC39C, TTC39C-AS1,
TTC4, TTC41P, TTC5, TTC6, TTC7A, TTC7B, TTC7B-AS1, TTC7B-AS2, TTC8, TTC9, TTC9-DT, TTC9C, TTF1, TTF2, TTI1, TTI2, TTK, TTL, TTLL1, TTLL10, TTLL11, TTLL11-IT1, TTLL12, TTLL13, TTLL2,
TTLL3, TTLL4, TTLL5, TTLL6, TTLL7, TTLL8, TTLL9, TTN, TTPA, TTPAL, TTR, TTTY14, TTTY15, TTTY4B, TTYH1, TTYH2, TTYH3, TUB, TUB-AS1, TUBA1A, TUBA1B, TUBA1C, TUBA3FP, TUBA3GP, TUBA4A,
TUBA4B, TUBA8, TUBAL3, TUBAP10, TUBAP11, TUBAP13, TUBAP14, TUBAP15, TUBB, TUBB2A, TUBB2B, TUBB2BP1, TUBB3, TUBB4A, TUBB4B, TUBB4BP5, TUBB6, TUBB7P, TUBB8, TUBB8B, TUBB8P1, TUBB8P3, TUBB8P4, TUBB8P5, TUBB8P6,
TUBB8P7, TUBB8P8, TUBBP11, TUBBP6, TUBBP9, TUBD1, TUBE1, TUBG1, TUBG1P, TUBG2, TUBGCP2, TUBGCP3, TUBGCP4, TUBGCP5, TUBGCP6, TUFM, TUFMP1, TUFT1, TUG1, TULP1, TULP2, TULP3, TULP4, TUNAR, TUSC1,
TUSC2, TUSC3, TUSC7, TUT1, TUT4, TUT7, TVP23A, TVP23B, TVP23C, TVP23C-CDRT4, TVP23CP1, TVP23CP3, TWF1, TWF2, TWF2-DT, TWIST1, TWNK, TWSG1, TWSG1-DT, TXK, TXLNA, TXLNB, TXLNG, TXLNGY, TXN,
TXN2, TXNDC11, TXNDC12, TXNDC12-AS1, TXNDC15, TXNDC16, TXNDC17, TXNDC5, TXNDC8, TXNDC9, TXNDC9P1, TXNIP, TXNL1, TXNL4A, TXNL4B, TXNRD1, TXNRD1-AS1, TXNRD2, TXNRD3, TXNRD3NB-1, TYK2, TYMP, TYMS, TYMSP2, TYRO3,
TYRP1, TYSND1, TYW1, TYW1B, TYW2, TYW3, TYW5, TZMP1, U2AF1, U2AF1L4, U2AF2, U2SURP, U2SURP-AS1, U3, U4, U47924.1, U47924.2, U47924.3, U6, U62317.1, U62631.1, U7, U73169.1, U8, U91324.1,
U91328.3, U95743.1, UACA, UAP1, UAP1L1, UBA1, UBA2, UBA3, UBA5, UBA52, UBA52P9, UBA6, UBA6-DT, UBA7, UBAC1, UBAC2, UBAC2-AS1, UBALD1, UBALD2, UBAP1, UBAP1L, UBAP2, UBAP2L, UBASH3A, UBASH3B,
UBB, UBBP4, UBC, UBD, UBE2A, UBE2B, UBE2C, UBE2CP2, UBE2D1, UBE2D2, UBE2D3, UBE2D3P3, UBE2D4, UBE2DNL, UBE2E1, UBE2E2, UBE2E2-DT, UBE2E3, UBE2F, UBE2F-SCLY, UBE2G1, UBE2G2, UBE2H, UBE2I, UBE2I-AS1,
UBE2J1, UBE2J2, UBE2K, UBE2L3, UBE2L5, UBE2L6, UBE2M, UBE2N, UBE2O, UBE2Q1, UBE2Q2, UBE2Q2P1, UBE2Q2P13, UBE2Q2P2, UBE2Q2P6, UBE2Q2P7, UBE2Q2P9, UBE2QL1, UBE2R2, UBE2R2-AS1, UBE2S, UBE2T, UBE2U, UBE2V1, UBE2V1P4,
UBE2V1P6, UBE2V2, UBE2V2P1, UBE2W, UBE2WP1, UBE2Z, UBE3A, UBE3B, UBE3C, UBE3D, UBE4A, UBE4B, UBFD1, UBIAD1, UBL3, UBL4A, UBL4B, UBL5, UBL5P4, UBL7, UBL7-DT, UBLCP1, UBN1, UBN2, UBOX5,
UBOX5-AS1, UBP1, UBQLN1, UBQLN1-AS1, UBQLN2, UBQLN3, UBQLN4, UBQLNL, UBR1, UBR2, UBR3, UBR4, UBR5, UBR7, UBTD1, UBTD2, UBTF, UBTFL10, UBXN1, UBXN10, UBXN10-AS1, UBXN11, UBXN2A, UBXN2B, UBXN4,
UBXN6, UBXN7, UBXN7-AS1, UBXN8, UCA1, UCHL1, UCHL1-DT, UCHL3, UCHL5, UCK1, UCK2, UCKL1, UCKL1-AS1, UCMA, UCN2, UCN3, UCP1, UCP2, UCP3, UEVLD, UFC1, UFD1, UFD1-AS1, UFL1, UFM1,
UFSP1, UFSP2, UGCG, UGDH, UGDH-AS1, UGGT1, UGGT2, UGP2, UGT1A1, UGT1A12P, UGT1A3, UGT1A5, UGT1A6, UGT2A1, UGT2A3, UGT2A3P7, UGT2B10, UGT2B11, UGT2B11-AS1, UGT2B15, UGT2B17, UGT2B26P, UGT2B28, UGT2B4, UGT2B7,
UGT3A1, UGT3A2, UGT8, UHMK1, UHRF1, UHRF2, UICLM, UIMC1, ULBP1, ULBP2, ULBP3, ULK1, ULK2, ULK3, ULK4, UMAD1, UMOD, UMODL1, UMPS, UNC119, UNC119B, UNC13A, UNC13B, UNC13C, UNC13D,
UNC45A, UNC50, UNC5A, UNC5B, UNC5B-AS1, UNC5C, UNC5CL, UNC5D, UNC79, UNC80, UNC93A, UNC93B1, UNC93B5, UNC93B6, UNC93B8, UNCX, UNG, UNK, UNKL, UNKL-AS1, UPB1, UPF1, UPF2, UPF3A, UPF3B,
UPK1A, UPK1B, UPK2, UPK3A, UPK3B, UPP1, UPP2, UPP2-IT1, UPRT, UQCC1, UQCC2, UQCC3, UQCC4, UQCC5, UQCC6, UQCR10, UQCR11, UQCRB, UQCRB-AS1, UQCRBP2, UQCRC1, UQCRC2, UQCRC2P1, UQCRFS1, UQCRFS1-DT,
UQCRH, UQCRHP1, UQCRQ, URAD, URAHP, URB1, URB2, URGCP, URGCP-MRPS24, URI1, URM1, UROC1, UROD, UROS, USB1, USE1, USF1, USF1P1, USF2, USF3, USH1C, USH1G, USH2A, USH2A-AS2, USHBP1,
USO1, USP1, USP10, USP11, USP12, USP13, USP14, USP15, USP16, USP17L24, USP17L7, USP18, USP19, USP2, USP2-AS1, USP20, USP21, USP22, USP24, USP25, USP27X, USP27X-DT, USP28, USP29, USP3,
USP3-AS1, USP30, USP31, USP32, USP32P1, USP33, USP34, USP34-DT, USP35, USP36, USP37, USP38, USP38-DT, USP39, USP4, USP40, USP41P, USP42, USP43, USP44, USP45, USP46, USP46-DT, USP47, USP48,
USP49, USP5, USP50, USP51, USP53, USP54, USP6, USP6NL, USP6NL-AS1, USP7, USP7-AS1, USP7P1, USP8, USP8P1, USP9X, USPL1, UST, UTP11, UTP14A, UTP14C, UTP15, UTP18, UTP20, UTP23, UTP25,
UTP3, UTP4, UTP6, UTRN, UTS2, UTS2B, UTS2R, UTY, UVRAG, UVSSA, UXS1, UXT, UXT-AS1, VAC14, VAMP1, VAMP2, VAMP3, VAMP4, VAMP5, VAMP7, VAMP8, VANGL1, VANGL2, VAPA, VAPB,
VARS1, VARS2, VASH1, VASH2, VASN, VASP, VAT1, VAT1L, Vault, Vault-3, VAV1, VAV2, VAV3, VAV3-AS1, VAX1, VAX2, VBP1, VCAM1, VCAN, VCAN-AS1, VCF1, VCF2, VCL, VCP, VCPIP1,
VCPKMT, VCX2, VDAC1, VDAC1P13, VDAC2, VDAC3, VDR, VEGFA, VEGFB, VEGFC, VEGFD, VENTX, VENTXP1, VENTXP2, VEPH1, VESTAR, VEZF1, VEZT, VGF, VGLL1, VGLL2, VGLL3, VGLL4, VHL, VHRT,
VIL1, VILL, VIM, VIM-AS1, VIM2P, VINAC1P, VIP, VIPAS39, VIPR1, VIPR2, VIRMA, VIRMA-DT, VIT, VKORC1, VKORC1L1, VLDLR, VLDLR-AS1, VMA12, VMA21, VMA22, VMAC, VMP1, VN1R106P, VN1R107P, VN1R108P,
VN1R11P, VN1R13P, VN1R18P, VN1R2, VN1R28P, VN1R35P, VN1R38P, VN1R48P, VN1R5, VN1R51P, VN1R57P, VN1R64P, VN1R67P, VN1R68P, VN1R71P, VN1R80P, VN1R83P, VN1R90P, VN1R92P, VN1R93P, VN2R10P, VN2R19P, VNN1, VNN2, VNN3P,
VOPP1, VPREB3, VPS11, VPS13A, VPS13A-AS1, VPS13B, VPS13B-DT, VPS13C, VPS13D, VPS16, VPS18, VPS25, VPS26A, VPS26B, VPS26BP1, VPS26C, VPS26CP1, VPS28, VPS29, VPS33A, VPS33B, VPS33B-DT, VPS35, VPS35L, VPS36,
VPS37A, VPS37B, VPS37C, VPS37D, VPS39, VPS41, VPS45, VPS4A, VPS4B, VPS50, VPS51, VPS51P1, VPS51P10, VPS51P13, VPS51P18, VPS51P4, VPS51P5, VPS52, VPS53, VPS54, VPS72, VPS8, VPS9D1, VPS9D1-AS1, VRK1,
VRK2, VRK3, VRTN, VSIG1, VSIG10, VSIG10L, VSIG2, VSIR, VSNL1, VSTM1, VSTM2A, VSTM2L, VSTM4, VSTM5, VSX1, VSX2, VTA1, VTCN1, VTI1A, VTI1B, VTN, VTRNA1-1, VTRNA1-2, VTRNA1-3, VTRNA2-1,
VTRNA2-2P, VTRNA3-1P, VWA1, VWA2, VWA3A, VWA3B, VWA5A, VWA5B1, VWA5B2, VWA7, VWA8, VWA8-AS1, VWC2, VWC2L, VWC2L-IT1, VWCE, VWDE, VWF, VXN, WAC, WAPL, WAPL-DT, WARS1, WARS1P1, WARS2,
WARS2-AS1, WAS, WASF1, WASF2, WASF3, WASH3P, WASHC2A, WASHC2C, WASHC2FP, WASHC3, WASHC4, WASHC5, WASL, WASL-DT, WBP1, WBP11, WBP11P1, WBP1LP1, WBP2, WBP2NL, WBP2P1, WBP4, WDCP, WDFY1, WDFY2,
WDFY3, WDFY3-AS1, WDFY3-AS2, WDFY4, WDHD1, WDPCP, WDR1, WDR11, WDR11-DT, WDR12, WDR13, WDR17, WDR18, WDR19, WDR20, WDR24, WDR25, WDR26, WDR27, WDR3, WDR31, WDR33, WDR35, WDR35-DT, WDR36,
WDR37, WDR38, WDR4, WDR41, WDR43, WDR44, WDR45, WDR45B, WDR46, WDR47, WDR48, WDR49, WDR4P1, WDR5, WDR53, WDR53P1, WDR54, WDR55, WDR59, WDR5B, WDR5B-DT, WDR6, WDR62, WDR64, WDR7,
WDR7-OT1, WDR70, WDR70P1, WDR72, WDR73, WDR74, WDR75, WDR76, WDR77, WDR81, WDR82, WDR83, WDR83OS, WDR86, WDR86-AS1, WDR87, WDR87BP, WDR88, WDR89, WDR90, WDR91, WDR93, WDR97, WDSUB1, WDTC1,
WEE1, WEE2, WEE2-AS1, WEE2P1, WFDC1, WFDC10B, WFDC11, WFDC12, WFDC13, WFDC2, WFDC21P, WFDC3, WFDC5, WFDC6, WFDC8, WFDC9, WFIKKN1, WFIKKN2, WFS1, WHAMM, WHAMMP4, WHR1, WHRN, WHSC1L2P, WIF1,
WIPF1, WIPF1-AS1, WIPF2, WIPF3, WIPI1, WIPI2, WIZ, WLS, WNK1, WNK2, WNK3, WNK4, WNT1, WNT10A, WNT10B, WNT11, WNT16, WNT2, WNT2B, WNT3, WNT3A, WNT4, WNT5A, WNT5A-AS1, WNT5B,
WNT6, WNT7A, WNT7B, WNT9A, WNT9B, WRAP53, WRAP73, WRN, WRNIP1, WSB1, WSB2, WSCD1, WSCD2, WT1, WT1-AS, WTAP, WTAPP1, WTIP, WWC1, WWC2, WWC2-AS1, WWC2-AS2, WWC3, WWOX, WWOX-AS1,
WWOX-AS2, WWP1, WWP1-AS1, WWP2, WWTR1, WWTR1-AS1, XAB2, XAF1, XAGE-4, XAGE2, XAGE3, XAGE5, XBP1, XCR1, XDH, XG, XIAP, XIAPP1, XIAPP3, XIRP1, XIRP2, XIST, XK, XKR3, XKR4,
XKR4-AS1, XKR5, XKR6, XKR7, XKR8, XKR9, XKRX, XNDC1N, XPA, XPC, XPNPEP1, XPNPEP2, XPNPEP3, XPO1, XPO4, XPO5, XPO6, XPO7, XPOT, XPOTP1, XPR1, XRCC1, XRCC2, XRCC3, XRCC4,
XRCC5, XRCC6, XRCC6P2, XRCC6P3, XRN1, XRN2, XRRA1, XTBD1, XXYLT1, XXYLT1-AS1, XXYLT1-AS2, XYLB, XYLT1, XYLT2, YAE1, YAE1-DT, YAF2, YAP1, YAP1-DT, YAP1P1, YAP1P3, YARS1, YARS2, YBEY, YBX1,
YBX1P4, YBX2, YBX3, YDJC, YEATS2, YEATS4, YES1, YIF1A, YIF1B, YIPF1, YIPF2, YIPF3, YIPF4, YIPF5, YIPF6, YIPF7, YJEFN3, YJU2, YJU2B, YKT6, YLPM1, YME1L1, YOD1, YPEL1, YPEL2,
YPEL3, YPEL3-DT, YPEL5, YPEL5P2, YPEL5P4, YRDC, YRDCP1, YRDCP2, YTHDC1, YTHDC2, YTHDF1, YTHDF1P1, YTHDF2, YTHDF3, YWHAB, YWHAE, YWHAEP2, YWHAEP7, YWHAG, YWHAH, YWHAH-AS1, YWHAQ, YWHAQP5, YWHAQP7, YWHAZ,
YY1, YY1AP1, Y_RNA, Z68871.1, Z69666.1, Z69720.1, Z73495.1, Z82173.1, Z82185.1, Z82202.1, Z82214.1, Z82217.1, Z82243.1, Z82244.1, Z82244.2, Z82249.1, Z83851.1, Z85994.1, Z92544.2, Z93241.1, Z93403.1, Z93930.2, Z93930.3, Z94721.1, Z95114.4,
Z95331.1, Z96074.1, Z97192.1, Z97198.1, Z97200.1, Z97353.2, Z97653.1, Z98747.1, Z98752.1, Z98752.4, Z98884.1, Z98884.2, Z98941.1, Z99572.1, Z99716.1, Z99774.1, Z99916.1, Z99916.3, Z99943.1, ZACN, ZAP70, ZAR1, ZAR1L, ZBBX, ZBED1,
ZBED11, ZBED3, ZBED3-AS1, ZBED4, ZBED5, ZBED5-AS1, ZBED6, ZBED8, ZBED8L, ZBP1, ZBTB1, ZBTB10, ZBTB11, ZBTB11-AS1, ZBTB12, ZBTB14, ZBTB16, ZBTB17, ZBTB18, ZBTB2, ZBTB20, ZBTB20-AS1, ZBTB20-AS4, ZBTB20-AS5, ZBTB21,
ZBTB22, ZBTB24, ZBTB25, ZBTB26, ZBTB3, ZBTB32, ZBTB33, ZBTB34, ZBTB35, ZBTB37, ZBTB38, ZBTB39, ZBTB4, ZBTB40, ZBTB41, ZBTB42, ZBTB43, ZBTB44, ZBTB44-DT, ZBTB45, ZBTB46, ZBTB47, ZBTB48, ZBTB49, ZBTB5,
ZBTB6, ZBTB7A, ZBTB7B, ZBTB7C, ZBTB8A, ZBTB8B, ZBTB9, ZC2HC1A, ZC2HC1B, ZC2HC1C, ZC3H10, ZC3H11A, ZC3H11D, ZC3H12A, ZC3H12C, ZC3H12D, ZC3H13, ZC3H14, ZC3H15, ZC3H18, ZC3H3, ZC3H4, ZC3H6, ZC3H7A, ZC3H7B,
ZC3H8, ZC3HAV1, ZC3HAV1L, ZC3HC1, ZC4H2, ZCCHC10, ZCCHC10P1, ZCCHC12, ZCCHC13, ZCCHC14, ZCCHC17, ZCCHC18, ZCCHC2, ZCCHC24, ZCCHC3, ZCCHC4, ZCCHC7, ZCCHC8, ZCCHC9, ZCRB1, ZCWPW1, ZCWPW2, ZDBF2, ZDHHC1, ZDHHC11,
ZDHHC11B, ZDHHC12, ZDHHC13, ZDHHC14, ZDHHC15, ZDHHC16, ZDHHC17, ZDHHC18, ZDHHC19, ZDHHC1P1, ZDHHC2, ZDHHC20, ZDHHC20P2, ZDHHC21, ZDHHC22, ZDHHC23, ZDHHC24, ZDHHC3, ZDHHC4, ZDHHC5, ZDHHC6, ZDHHC7, ZDHHC8, ZDHHC8BP, ZDHHC9,
ZEB1, ZEB1-AS1, ZEB2, ZEB2-AS1, ZER1, ZFAND1, ZFAND2A, ZFAND2A-DT, ZFAND2AP2, ZFAND2B, ZFAND3, ZFAND3-DT, ZFAND4, ZFAND5, ZFAND6, ZFAS1, ZFAT, ZFAT-AS1, ZFC3H1, ZFHX2, ZFHX3, ZFHX3-AS1, ZFHX4, ZFHX4-AS1, ZFP1,
ZFP14, ZFP2, ZFP28, ZFP28-DT, ZFP3, ZFP3-DT, ZFP30, ZFP36, ZFP36L1, ZFP36L2, ZFP37, ZFP41, ZFP42, ZFP57, ZFP62, ZFP64, ZFP69, ZFP69B, ZFP82, ZFP90, ZFP91, ZFP91P1, ZFP92, ZFPL1, ZFPM1,
ZFPM1-AS1, ZFPM2, ZFR, ZFR2, ZFTA, ZFTRAF1, ZFX, ZFX-AS1, ZFY, ZFYVE1, ZFYVE16, ZFYVE19, ZFYVE21, ZFYVE26, ZFYVE27, ZFYVE28, ZFYVE9, ZG16, ZG16B, ZGLP1, ZGPAT, ZGRF1, ZHX1, ZHX1-C8orf76, ZHX2,
ZHX3, ZIC1, ZIC2, ZIC3, ZIC4, ZIC5, ZIK1, ZIM2, ZIM2-AS1, ZIM3, ZKSCAN1, ZKSCAN2, ZKSCAN2-DT, ZKSCAN3, ZKSCAN4, ZKSCAN5, ZKSCAN7, ZKSCAN7P1, ZKSCAN8, ZKSCAN8P2, ZMAT1, ZMAT2, ZMAT3, ZMAT4, ZMAT5,
ZMIZ1, ZMIZ1-AS1, ZMIZ2, ZMPSTE24, ZMYM1, ZMYM2, ZMYM3, ZMYM4, ZMYM4-AS1, ZMYM5, ZMYM6, ZMYND10, ZMYND11, ZMYND12, ZMYND15, ZMYND19, ZMYND8, ZNF10, ZNF100, ZNF101, ZNF101P2, ZNF106, ZNF107, ZNF112, ZNF114,
ZNF12, ZNF121, ZNF132, ZNF133, ZNF134, ZNF135, ZNF136, ZNF138, ZNF14, ZNF140, ZNF141, ZNF142, ZNF143, ZNF143-AS1, ZNF146, ZNF148, ZNF154, ZNF155, ZNF157, ZNF16, ZNF160, ZNF165, ZNF169, ZNF17, ZNF174,
ZNF175, ZNF177, ZNF18, ZNF180, ZNF181, ZNF182, ZNF184, ZNF185, ZNF189, ZNF19, ZNF195, ZNF2, ZNF20, ZNF200, ZNF202, ZNF205, ZNF207, ZNF211, ZNF212, ZNF213, ZNF213-AS1, ZNF214, ZNF215, ZNF217, ZNF219,
ZNF22, ZNF22-AS1, ZNF221, ZNF222, ZNF223, ZNF224, ZNF225, ZNF225-AS1, ZNF226, ZNF227, ZNF229, ZNF23, ZNF230, ZNF230-DT, ZNF232, ZNF232-AS1, ZNF233, ZNF234, ZNF235, ZNF236, ZNF236-DT, ZNF239, ZNF24, ZNF248, ZNF25,
ZNF25-DT, ZNF250, ZNF251, ZNF252P, ZNF252P-AS1, ZNF253, ZNF254, ZNF256, ZNF257, ZNF26, ZNF260, ZNF263, ZNF264, ZNF266, ZNF267, ZNF268, ZNF271P, ZNF273, ZNF274, ZNF276, ZNF276-AS1, ZNF277, ZNF277-AS1, ZNF28, ZNF280A,
ZNF280B, ZNF280C, ZNF280D, ZNF281, ZNF282, ZNF283, ZNF284, ZNF285, ZNF286A, ZNF286B, ZNF287, ZNF292, ZNF295-AS1, ZNF296, ZNF3, ZNF30, ZNF300, ZNF300P1, ZNF302, ZNF304, ZNF311, ZNF316, ZNF317, ZNF318, ZNF319,
ZNF32, ZNF320, ZNF321P, ZNF322, ZNF324, ZNF324B, ZNF326, ZNF329, ZNF331, ZNF333, ZNF334, ZNF335, ZNF337, ZNF337-AS1, ZNF33A, ZNF33B, ZNF34, ZNF341, ZNF341-AS1, ZNF343, ZNF345, ZNF346, ZNF347, ZNF35, ZNF350,
ZNF350-AS1, ZNF354A, ZNF354B, ZNF354C, ZNF358, ZNF362, ZNF365, ZNF366, ZNF367, ZNF37A, ZNF37BP, ZNF382, ZNF383, ZNF384, ZNF385A, ZNF385B, ZNF385C, ZNF385D, ZNF385D-AS1, ZNF385D-AS2, ZNF391, ZNF394, ZNF395, ZNF396, ZNF397,
ZNF398, ZNF407, ZNF407-AS1, ZNF408, ZNF41, ZNF410, ZNF414, ZNF415, ZNF416, ZNF417, ZNF418, ZNF419, ZNF420, ZNF423, ZNF425, ZNF426, ZNF426-DT, ZNF428, ZNF429, ZNF43, ZNF430, ZNF431, ZNF432, ZNF433, ZNF433-AS1,
ZNF436, ZNF436-AS1, ZNF438, ZNF439, ZNF44, ZNF440, ZNF441, ZNF442, ZNF443, ZNF444, ZNF445, ZNF446, ZNF449, ZNF45, ZNF451, ZNF454, ZNF460, ZNF460-AS1, ZNF461, ZNF462, ZNF467, ZNF468, ZNF470, ZNF470-DT, ZNF471,
ZNF473, ZNF473-AS1, ZNF473CR, ZNF474, ZNF474-AS1, ZNF475, ZNF479, ZNF48, ZNF480, ZNF483, ZNF484, ZNF485, ZNF486, ZNF487, ZNF488, ZNF490, ZNF491, ZNF492, ZNF493, ZNF496, ZNF497, ZNF500, ZNF501, ZNF502, ZNF503,
ZNF503-AS1, ZNF503-AS2, ZNF506, ZNF507, ZNF510, ZNF511, ZNF511-PRAP1, ZNF512, ZNF512B, ZNF513, ZNF514, ZNF516, ZNF516-AS1, ZNF516-DT, ZNF517, ZNF518A, ZNF518B, ZNF519, ZNF521, ZNF524, ZNF525, ZNF526, ZNF527, ZNF528, ZNF528-AS1,
ZNF529, ZNF529-AS1, ZNF530, ZNF532, ZNF534, ZNF536, ZNF540, ZNF541, ZNF542P, ZNF543, ZNF544, ZNF546, ZNF547, ZNF548, ZNF549, ZNF550, ZNF551, ZNF552, ZNF554, ZNF555, ZNF556, ZNF557, ZNF558, ZNF559, ZNF559-ZNF177,
ZNF560, ZNF561, ZNF561-AS1, ZNF562, ZNF563, ZNF564, ZNF565, ZNF566, ZNF566-AS1, ZNF567, ZNF568, ZNF569, ZNF56P, ZNF57, ZNF570, ZNF571, ZNF571-AS1, ZNF572, ZNF573, ZNF574, ZNF575, ZNF576, ZNF577, ZNF578, ZNF579,
ZNF580, ZNF581, ZNF582, ZNF582-DT, ZNF583, ZNF584, ZNF585A, ZNF585B, ZNF586, ZNF587, ZNF587B, ZNF589, ZNF592, ZNF593, ZNF593OS, ZNF594, ZNF594-DT, ZNF595, ZNF596, ZNF597, ZNF598, ZNF599, ZNF600, ZNF603P, ZNF605,
ZNF606, ZNF606-AS1, ZNF607, ZNF608, ZNF609, ZNF610, ZNF611, ZNF613, ZNF614, ZNF615, ZNF616, ZNF618, ZNF619, ZNF620, ZNF621, ZNF622, ZNF623, ZNF624, ZNF625, ZNF626, ZNF627, ZNF628, ZNF629, ZNF630, ZNF638,
ZNF639, ZNF641, ZNF644, ZNF646, ZNF648, ZNF649, ZNF649-AS1, ZNF652, ZNF652-AS1, ZNF653, ZNF654, ZNF655, ZNF658, ZNF66, ZNF660, ZNF662, ZNF664, ZNF665, ZNF667, ZNF667-AS1, ZNF668, ZNF669, ZNF670, ZNF670-ZNF695, ZNF671,
ZNF672, ZNF674, ZNF674-AS1, ZNF675, ZNF677, ZNF678, ZNF680, ZNF681, ZNF682, ZNF683, ZNF684, ZNF687, ZNF687-AS1, ZNF688, ZNF689, ZNF69, ZNF691, ZNF691-DT, ZNF692, ZNF692-DT, ZNF695, ZNF696, ZNF697, ZNF699, ZNF7,
ZNF70, ZNF700, ZNF701, ZNF702P, ZNF703, ZNF704, ZNF705A, ZNF706, ZNF708, ZNF709, ZNF71, ZNF710, ZNF710-AS1, ZNF711, ZNF713, ZNF714, ZNF716, ZNF717, ZNF718, ZNF721, ZNF724, ZNF726, ZNF727, ZNF728, ZNF729,
ZNF72BP, ZNF730, ZNF732, ZNF735, ZNF736, ZNF736P10Y, ZNF737, ZNF738, ZNF74, ZNF740, ZNF746, ZNF747, ZNF747-DT, ZNF749, ZNF750, ZNF75A, ZNF75D, ZNF76, ZNF761, ZNF763, ZNF764, ZNF765, ZNF766, ZNF767P, ZNF768,
ZNF77, ZNF770, ZNF771, ZNF772, ZNF773, ZNF774, ZNF775, ZNF775-AS1, ZNF776, ZNF777, ZNF778, ZNF778-DT, ZNF780A, ZNF780B, ZNF781, ZNF782, ZNF783, ZNF784, ZNF785, ZNF786, ZNF787, ZNF789, ZNF79, ZNF790, ZNF790-AS1,
ZNF791, ZNF792, ZNF793, ZNF793-AS1, ZNF799, ZNF8, ZNF8-DT, ZNF8-ERVK3-1, ZNF80, ZNF800, ZNF804A, ZNF804B, ZNF805, ZNF808, ZNF81, ZNF813, ZNF814, ZNF816, ZNF816-ZNF321P, ZNF818P, ZNF821, ZNF823, ZNF826P, ZNF827, ZNF829,
ZNF83, ZNF830, ZNF831, ZNF833P, ZNF835, ZNF836, ZNF837, ZNF839, ZNF84, ZNF84-DT, ZNF841, ZNF843, ZNF844, ZNF845, ZNF85, ZNF850, ZNF850-DT, ZNF852, ZNF853, ZNF860, ZNF861P, ZNF862, ZNF865, ZNF875, ZNF876P,
ZNF878, ZNF879, ZNF880, ZNF883, ZNF888, ZNF891, ZNF892, ZNF90, ZNF91, ZNF92, ZNF92P1Y, ZNF93, ZNF98, ZNF99, ZNFX1, ZNG1A, ZNG1B, ZNG1C, ZNG1E, ZNG1F, ZNHIT1, ZNHIT2, ZNHIT3, ZNHIT6, ZNRD2,
ZNRF1, ZNRF2, ZNRF3, ZNRF3-AS1, ZP1, ZP2, ZP3, ZP3P1, ZP3RP, ZPBP, ZPBP2, ZPLD1, ZPLD2P, ZPR1, ZRANB1, ZRANB2, ZRANB2-DT, ZRANB3, ZRSR2, ZRSR2P1, ZSCAN1, ZSCAN10, ZSCAN12, ZSCAN16, ZSCAN16-AS1,
ZSCAN18, ZSCAN2, ZSCAN20, ZSCAN21, ZSCAN22, ZSCAN23, ZSCAN25, ZSCAN26, ZSCAN29, ZSCAN30, ZSCAN31, ZSCAN32, ZSCAN4, ZSCAN5A, ZSCAN5A-AS1, ZSCAN5B, ZSCAN5C, ZSCAN5DP, ZSCAN9, ZSWIM1, ZSWIM2, ZSWIM3, ZSWIM4, ZSWIM5, ZSWIM6,
ZSWIM7, ZSWIM8, ZSWIM8-AS1, ZSWIM9, ZUP1, ZW10, ZWILCH, ZWINT, ZXDA, ZXDB, ZXDC, ZYG11A, ZYG11B, ZYX, ZZEF1, ZZZ3

Factor: FOXA1 (forkhead box A1)
